GO term: tRNA pseudouridine synthase activity
Species: Saccharomyces cerevisiae S288C
Database: Gene Ontology annotations
Description: Catalysis of the reaction: tRNA uridine = tRNA pseudouridine. Conversion of uridine in a tRNA molecule to pseudouridine by rotation of the C1'-N-1 glycosidic bond of uridine in RNA to a C1'-C5.
Identifier: GO:0106029
Synonyms: transfer ribonucleate pseudouridine synthetase activity; transfer RNA pseudouridine synthetase activity; tRNA-pseudouridine synthase activity; tRNA-uridine isomerase activity; tRNA-uridine uracilmutase activity
Parent terms: is a pseudouridine synthase activity; is a catalytic activity, acting on a tRNA
Child terms with annotated genes: tRNA pseudouridine(55) synthase activity (1); tRNA pseudouridine(13) synthase activity (1); tRNA pseudouridine(32) synthase activity (2); tRNA pseudouridine(31) synthase activity (1); mitochondrial tRNA pseudouridine(27/28) synthase activity (1); tRNA pseudouridine(38/39) synthase activity (1)
Aspect: molecular function
Evidence codes: EXP inferred from experiment; IBA biological aspect of ancestor; IEA electronic annotation

Genes annotated directly (3):
- DEG1 (pseudouridine synthase DEG1): enables, IBA; IEA
- PUS1 (pseudouridine synthase PUS1): enables, EXP PMID:10356324; EXP PMID:25219674; EXP PMID:9671058; IBA; 1 more
- PUS2 (pseudouridine synthase PUS2): enables, IBA

Further genes annotated to more specific terms (5):
- PUS4 (pseudouridine synthase PUS4)
- PUS6 (pseudouridine synthase PUS6)
- PUS7 (pseudouridine synthase PUS7)
- PUS9 (pseudouridine synthase PUS9)
- RIB2 (bifunctional DRAP deaminase/tRNA pseudouridine synthase RIB2)
